# 1-acylglycerophosphoethanolamine O-acyltransferase activity

Organism: Bos taurus
Source: Gene Ontology annotations
Aspect: molecular function
Evidence codes: IEA electronic annotation; ISS sequence or structural similarity

Catalysis of the reaction: a 1-acyl-sn-glycero-3-phosphoethanolamine + an acyl-CoA = a 1,2-diacyl-sn-glycero-3-phosphoethanolamine + CoA.

Genes annotated directly (2):
- LPCAT3 (lysophosphatidylcholine acyltransferase 3): enables, IEA; ISS
- MBOAT2 (membrane bound O-acyltransferase domain containing 2): enables, IEA

Identifier: GO:0106262
Parent terms: is a acyltransferase activity, transferring groups other than amino-acyl groups
